Transcription factor: LHX4 (LIM homeobox 4)
Species: Homo sapiens
Database: ChEA3 tissue library, pancreas
Content: genes co-expressed with the factor in samples of this tissue

Co-expressed genes (300):
VN1R82P, NPM1P30, RP13-1056D16.2, TAS2R15P, GCNT7, RPL12P20, OLA1P1, MFSD1P1, TAC4, ZNF571, RP11-382B18.5, NFAT5, OCLM, TPM3P1, MASP2, SMG1, KCTD9P5, GPR135, TAS2R18P, MTCYBP3, AC008074.1, COX6CP13, RP11-334A14.2, SEC61A2, RP11-328C8.2,
RSL24D1P8, RP11-17P16.2, PLGLB1, MTCO3P17, RP11-927P21.12, RP11-548H18.2, REV3L, CALM2P2, HIVEP1, IQCN, RP11-342L8.2, RP11-537I16.2, RALGAPA1P1, RLIMP1, EP300, RFKP1, ATXN7, MTND1P11, ALMS1, ABI2, RP11-82O19.2, MORF4L1P1, RP11-571F15.2, RP11-814E24.3, ASB15,
KB-1907C4.2, PHF21A, NPY6RP, DNAJC19P5, MAPK6P3, NUTM2HP, MTND4P14, RIMKLBP1, NPIPB6, KMT2A, CABS1, WFDC12, CTD-2339M3.1, MTND5P26, RP11-34H11.6, BRD7P4, HMGN1P2, MTND5P2, AC004980.9, PHKA1P1, DPPA2P2, PSMD10P1, RNF32, MTCO2P11, HNRNPA3P10,
RP11-668G10.2, SOX5, BP-21201H5.1, AURKAP1, RP11-775J23.2, RFX7, EIF4A1P8, HNRNPA3P9, RP11-392A14.9, NAA25, MTND2P2, KCNJ9, SUMO2P8, RP11-382D8.3, SPRED3, HNRNPA1L2, ZNF442, MTATP6P17, NPM1P26, AP004289.2, ZNF746, NIFKP8, AAK1, IDI2, PSMD8P1,
OR10D3, RP11-382A20.1, WDR19, MTCO3P35, MTND4P10, ZC3H14, SCAF4, MTND5P14, ESR2, RP11-834C11.7, HSPD1P11, PBOV1, NCR3LG1, RP11-744K17.8, RPL23AP34, AC004893.10, RP11-713H12.2, RPL7P39, PABPC1P3, ANP32AP1, EBLN2, AC131056.6, RP11-573M3.3, RP11-182I10.1, PCLO,
TEX38, RP3-406A7.5, NLRP11, PABPC1P11, MTRNR2L1, USF3, SPIN2A, RP1-232L22__A.1, RP11-332O19.2, RP11-950K24.2, GOLGA8J, HNRNPA1P29, SUPT20H, MLLT10, CRYZP1, SMG1P1, RP11-56B16.2, RP11-759A9.2, PTP4A1P7, BTBD18, NCOA6, PFN1P2, HNRNPA1P15, RP11-393I2.2, NF1,
RP11-638I2.10, RP1L1, CPNE8, IKZF4, RP11-75A9.3, RP11-325E14.5, HADHAP1, TRPC7, RP11-289A15.1, MTND4LP16, PDC, ZNF507, DNAJC19P1, RP11-359I18.1, RP3-425C14.6, LHFPL5, RP11-317B17.4, EEF1B2P7, HYDIN2, NIP7P3, HNRNPH1P1, AC069063.2, RP11-428P16.2, AC012513.4, RP11-359H3.4,
CDK12, UQCRFS1P3, DNAJC19P6, CYB5D1, AP000687.1, OPRM1, RP11-1113C11.2, MTRNR2L6, RP11-640N20.5, C3orf49, RP3-477O4.5, RP11-697E2.6, HMGB3P7, NPM1P43, DAO, RP11-271K11.5, HSPA8P19, RP5-1073F15.1, RP11-399E6.2, AC092641.2, SUMO2P14, HNRNPA1P14, RP11-677N16.1, H2AZP4, RP11-226E21.4,
FKBP1AP2, RP11-927P21.6, C1QTNF7, DDX3P1, MTRNR2L12, RP11-1023L17.1, CBLL1, NDUFA5P2, SAP130, PPP3R2, RAB7A, POU6F2, AC107081.1, ZDHHC14, QSER1, RP11-527L4.9, CPLANE1, GPR75, CFAP418, KMT2C, LRP2BP, RP11-1113L8.6, CTD-2560C21.1, NUP214, RP11-216M21.1,
ZNF462, DNAJB7, RP4-631H13.6, PAXIP1, TRIM33, SLC10A5, KCTD9P4, JMJD1C, HNRNPA1P45, RP11-30B1.1, OPALIN, AP000662.9, RP11-667K14.8, UBQLN1P1, USP49, MTND6P32, CTD-2010I16.1, INO80D, MTND4LP3, MEGF11, PRPS1P2, ACR, RP4-791K14.2, RPL7P57, DSCAM,
OR5AU1, RPS3P2, AP000860.2, FCF1P4, RP11-444E17.6, RP11-551G24.2, RPL31P20, LYG2, OR7E162P, MTCO3P2, AMMECR1LP1, CIR1P2, HNRNPA1P76, TET2, AC002984.2, MTCYBP32, AC006133.3, RPL36AP33, MARK3P3, MBD5, POM121C, HELZ, MTND6P18, PDZK1P1, MTRNR2L10,
ATP6V0A2, SCN8A, XXBAC-B476C20.11, AGO2, TANC2, CTB-95B16.1, R3HDM1, RP11-20I6.1, RP11-529H22.1, AC024067.1, RPL36AP48, TSTD2, RP11-397P13.7, DDI2, YLPM1, ST18, OR7E7P, RP5-926E3.1, CNOT4, RBM26, RP11-247I13.6, ZNF655, HDAC1P2, RPL7P11, DDX18P5
